Organism: Mus musculus
Source: miEAA, miRWalk GO mature

microRNAs (10):
mmu-miR-124-3p mmu-miR-149-5p mmu-miR-15a-5p mmu-miR-190a-5p mmu-miR-297a-5p mmu-miR-301b-3p mmu-miR-30e-5p mmu-miR-425-5p mmu-miR-7b-5p mmu-miR-9-5p

microRNA set: GO0030001 metal ion transport
